Transcription factor: PCGF6 (polycomb group ring finger 6)
Species: Homo sapiens
Database: ChEA3 tissue library, adipose
Content: genes co-expressed with the factor in samples of this tissue

Co-expressed genes (300):
ACTR6, NUP54, PPP2R3C, DCPH1, CGRRF1, C1D, COPS4, COIL, AK6, CEP20, NXT2, PSMC6, MRPL1, TMA16, COMMD8, MED7, THAP1, PSMA1, FASTKD3, ABRAXAS2, TSNAX, CHMP2B, URI1, GSKIP, VAMP7,
GNPAT, DERA, COMMD10, MICU2, BCAS2, LAMTOR3, BORCS7, ELMOD2, GNG10, METTL18, EEF1AKMT2, PAIP1, AP1AR, PEX2, RARS2, ARMC1, CAAP1, RAB4A, TSN, POLR3F, FBXO4, XRCC4, LRRC40, SDHD, DNAJC25-GNG10,
PSMA4, C2orf69, C10orf88, UBA3, ZCCHC10, FAM114A2, MMADHC, TMEM126B, TMCO1, TRAPPC13, PDCD2, ENOPH1, BTBD1, ABHD10, COX11, RWDD4, COMMD3, IER3IP1, TWF1, RBM18, NCBP2, CHMP5, AZI2, ALG6, MTFR1,
SFR1, SRP9, FYTTD1, RPP30, BET1, RLIG1, CCDC126, BMI1, ATAD1, UFM1, TFAM, TOMM70, RSL24D1, MZT1, OSTM1, SCOC, TTC33, ACTR10, NUDT12, NUDT15, SLC25A46, SMIM30, SDHAF3, ATPSCKMT, ZFAND1,
IFT52, TMEM14A, FUNDC1, SNRNP27, CAPZA2, CMTR2, GRSF1, FPGT, TOMM20, ETFRF1, PDIK1L, ZBTB6, HPF1, RBM45, ATG5, ATG4C, MIS12, CUL2, CNIH1, RNF14, HSF2, SELENOF, KATNA1, RNF170, PFDN4,
ADH5, MTERF3, LYPLA1, ASF1A, EIF2A, RIDA, MRPS35, SUMO1, ABCD3, DARS1, DORIP1, TATDN3, COQ3, IMPACT, C8orf76, SCP2, RFK, THOC7, RANBP6, GLO1, UBE2V2, ANAPC13, RMND1, TRMT11, PSMA3,
PLRG1, PSMB1, NDUFA5, MAGOHB, ISCA1, GLRX3, ZBED8, STX12, MOCS2, HSDL1, FBXO28, GPN3, TIPRL, LZIC, RPE, HIGD1A, GHITM, STEEP1, NAT1, RNF139, SLC25A26, TRMT10A, VDAC3, LRRIQ3, AGA,
GDI2, DAP3, JKAMP, RDH14, PSMC2, MRPL50, VBP1, CMPK1, COPS3, ARL1, OTUD6B, DESI2, HENMT1, SCFD1, EIF2S1, PSMD10, TRMT1L, DUS4L, MKRN2, PMPCB, GTF2H3, RAB33B, FASTKD2, OLA1, PPP1R8,
SLC30A6, PSMG2, SHLD2, PSMA6, ARL6IP1, PPP1CC, TMEM242, SS18L2, TXNDC9, ZNF271P, DYNLT3, POLR2M, SGPP1, SAR1A, ASNSD1, SUCLG2, RP4-756H11.5, STRAP, ZC3H15, ANKRA2, NAA30, CCDC43, KRCC1, UPRT, ZBED8L,
PARL, C11orf58, CBX3, ACTL6A, TIMM17A, DENR, PSMC1, NKIRAS1, ABCB10, RTCB, GTF2E1, SLC35B3, LYPLAL1, TRIAP1, OCIAD1, RBBP9, SEPHS1, ARMCX5, GLRB, SRP19, SUB1, CPSF3, POMP, TMEM126A, PRELID3B,
SNX6, ZNF613, VEZT, EAPP, ARL6, AIRIM, ALG5, ZNF770, DBR1, SMU1, MCTS1, C1orf52, SAYSD1, TAF9B, MORN2, RAB9A, EIF1AX, SMAP1, PRDX3, SDHAF4, ASB7, UBE2E1, RPRD1A, SNRPE, QRSL1,
KLHL20, IFTAP, CCNC, C2orf76, HACL1, SPAG16, TSEN15, FASTKD1, RAB2A, ZNF491, PCMT1, ATP5F1C, SNX16, PPA2, EID2B, TBK1, YAE1, DRG1, EIF3M, KARS1, KLHL12, ZNF582, GIN1, SLBP, KBTBD3
